cullin-RING ubiquitin ligase complex (GO:0031461)
Caenorhabditis elegans, WormEnrichr library GO Cellular Component AutoRIF

Set type: genes linked to the term through PubMed papers that mention both

Genes (16):
cand-1, cif-1, cul-1, cul-2, cul-3, cul-4, eif-3.F, fbxb-3, glr-1, lig-4, lin-23, mei-1, mel-26, mus-101, ned-8, skn-1
